regulation of acute inflammatory response to antigenic stimulus (GO:0002864)
Homo sapiens, miEAA, GO Annotations indirect mature

microRNAs (19):
hsa-miR-1253, hsa-miR-1468-3p, hsa-miR-15a-5p, hsa-miR-183-5p, hsa-miR-27a-3p, hsa-miR-27b-3p, hsa-miR-3120-3p, hsa-miR-34a-5p, hsa-miR-34c-5p, hsa-miR-4328, hsa-miR-449a, hsa-miR-449b-5p, hsa-miR-513a-5p, hsa-miR-545-3p, hsa-miR-548au-3p, hsa-miR-548p, hsa-miR-580-3p, hsa-miR-6509-5p, hsa-miR-6770-5p
